# chloroquine

Organism: Homo sapiens
Source: DSigDB
Evidence: PubChem bioassay activity

Targets (2):
- EHMT2 (euchromatic histone lysine methyltransferase 2): Potency 25.1189 uM
- TDP1 (tyrosyl-DNA phosphodiesterase 1): Potency 0.7943 uM
